Organism: Rattus norvegicus
Source: Rat Genome Database Pathway Ontology annotations
Evidence codes: IDA direct assay; IEA electronic annotation; IMP mutant phenotype; ISO sequence orthology; TAS traceable author statement

Genes annotated directly (18):
- Aldoa (aldolase, fructose-bisphosphate A): IEA from KEGG; ISO from SMPDB; ISO PMID:5251864
- Aldoart2 (aldolase 1 A, retrogene 2): ISO from SMPDB; ISO PMID:5251864
- Aldob (aldolase, fructose-bisphosphate B): IEA from KEGG; ISO PMID:5251864
- Eno1 (enolase 1): IMP PMID:2966075; IEA from KEGG; ISO from SMPDB
- Eno2 (enolase 2): IDA PMID:15720133; IEA from KEGG
- Fbp1 (fructose-bisphosphatase 1): IDA PMID:11440903; IDA PMID:4353083; IEA from KEGG; 1 more
- Fbp2 (fructose-bisphosphatase 2): IDA PMID:11440903; IDA PMID:4353083; IEA from KEGG
- G6pc1 (glucose-6-phosphatase catalytic subunit 1): IDA PMID:11440903; IDA PMID:4303362; IDA PMID:4353083; 2 more
- G6pc3 (glucose 6 phosphatase catalytic subunit 3): IDA PMID:11440903; IDA PMID:4303362; IDA PMID:4353083
- Gapdh (glyceraldehyde-3-phosphate dehydrogenase): IDA PMID:15720133; IEA from KEGG; ISO from SMPDB
- Got1 (glutamic-oxaloacetic transaminase 1): IMP PMID:2966075
- Got2 (glutamic-oxaloacetic transaminase 2): IMP PMID:2966075
- Pc (pyruvate carboxylase): IDA PMID:4353083; ISO from SMPDB; ISO PMID:18613815
- Pck1 (phosphoenolpyruvate carboxykinase 1): IDA PMID:11440903; IDA PMID:4303362; IDA PMID:4353083; 5 more
- Pck2 (phosphoenolpyruvate carboxykinase 2 (mitochondrial)): IDA PMID:11440903; IDA PMID:4353083; IDA PMID:6049928; 3 more
- Pfkfb1 (6-phosphofructo-2-kinase/fructose-2,6-biphosphatase 1): TAS PMID:15170386
- Pgam2 (phosphoglycerate mutase 2): IDA PMID:15720133; IEA from KEGG; ISO from SMPDB; 1 more
- Pgk1 (phosphoglycerate kinase 1): IDA PMID:15720133; IMP PMID:3091090; IEA from KEGG

Genes annotated directly: IEA from KEGG (45):
Gck, Ldhc, Pfkm, Ldhb, Aldoc, Ldha, Akr1a1, Gapdhs, Pfkp, Aldh2, Pdha2, Pdha1, Aldh9a1, Tpi1l2, Adh4, Gapdhl9, Aldh3a2, Aldh7a1, Aldh3a1, Aldh1b1, Eno3, Aldh1a7, Adh5, Pklr, Ldhal6b,
Aldh1a3, Pgk1l1, Dlat, Hk3, Ldhal1, Pdhb, Hk1, Gapdhl3, Gapdh-ps118, Acss1, Dld, Pgk2, Adh7, Adpgk, Aldh1a1, Gapdhl10, Aldh3b1, Pfkl, Acss2, Adh6

Genes annotated directly: IEA from KEGG; ISO from SMPDB (7):
- Hk2 (hexokinase 2)
- Tpi1 (triosephosphate isomerase 1)
- Galm (galactose mutarotase)
- Pgm1 (phosphoglucomutase 1)
- Bpgm (bisphosphoglycerate mutase)
- Gpi (glucose-6-phosphate isomerase)
- Pgam1 (phosphoglycerate mutase 1)

Genes annotated directly: ISO from SMPDB (6):
Mdh2, Pank1, Slc2a2, Mpc1, Slc25a11, Slc37a4

Pathway: gluconeogenesis pathway
The gluconeogenic pathway involves the synthesis of glucose from noncarbohydrate precursors. They include the glycolysis products pyruvate and lactate, citric acid cycle intermediates and the carbon skeletons of many amino acids.
Identifier: PW:0000641
Parent terms: is a glycolysis/gluconeogenesis pathway; is a glucose biosynthesis pathway
